microRNA set: GATA4
Species: Homo sapiens
Database: miEAA, TransmiR Transcription factors precursor

microRNAs (406):
hsa-let-7a-2, hsa-let-7e, hsa-let-7g, hsa-mir-101-2, hsa-mir-10395, hsa-mir-10396a, hsa-mir-103a-2, hsa-mir-10525, hsa-mir-11401, hsa-mir-1184-1, hsa-mir-1200, hsa-mir-1203, hsa-mir-1205, hsa-mir-1207, hsa-mir-12115, hsa-mir-12119, hsa-mir-12126, hsa-mir-12130, hsa-mir-12132, hsa-mir-12135, hsa-mir-1226, hsa-mir-1227, hsa-mir-1229, hsa-mir-1234, hsa-mir-1236,
hsa-mir-1237, hsa-mir-1238, hsa-mir-1243, hsa-mir-1252, hsa-mir-1255a, hsa-mir-125a, hsa-mir-1268b, hsa-mir-1271, hsa-mir-1273c, hsa-mir-1278, hsa-mir-1279, hsa-mir-1287, hsa-mir-1289-1, hsa-mir-1290, hsa-mir-1291, hsa-mir-1292, hsa-mir-1293, hsa-mir-1296, hsa-mir-1301, hsa-mir-1302-10, hsa-mir-1302-11, hsa-mir-1302-2, hsa-mir-1302-3, hsa-mir-1304, hsa-mir-1307,
hsa-mir-132, hsa-mir-1322, hsa-mir-1323, hsa-mir-1343, hsa-mir-135b, hsa-mir-138-2, hsa-mir-141, hsa-mir-142, hsa-mir-144, hsa-mir-1469, hsa-mir-146a, hsa-mir-147b, hsa-mir-150, hsa-mir-1537, hsa-mir-1538, hsa-mir-1825, hsa-mir-190b, hsa-mir-1913, hsa-mir-1915, hsa-mir-194-1, hsa-mir-200c, hsa-mir-21, hsa-mir-2116, hsa-mir-212, hsa-mir-215,
hsa-mir-216a, hsa-mir-219a-1, hsa-mir-22, hsa-mir-2277, hsa-mir-2278, hsa-mir-23b, hsa-mir-24-1, hsa-mir-2467, hsa-mir-26a-2, hsa-mir-26b, hsa-mir-27b, hsa-mir-2909, hsa-mir-29b-2, hsa-mir-29c, hsa-mir-301a, hsa-mir-30a, hsa-mir-30c-1, hsa-mir-30e, hsa-mir-3115, hsa-mir-3119-2, hsa-mir-3121, hsa-mir-3122, hsa-mir-3128, hsa-mir-3131, hsa-mir-3136,
hsa-mir-3142, hsa-mir-3146, hsa-mir-3150a, hsa-mir-3153, hsa-mir-3157, hsa-mir-3158-1, hsa-mir-3160-1, hsa-mir-3165, hsa-mir-3173, hsa-mir-3175, hsa-mir-3177, hsa-mir-3183, hsa-mir-3184, hsa-mir-3191, hsa-mir-3194, hsa-mir-3197, hsa-mir-3198-2, hsa-mir-3199-2, hsa-mir-3202-1, hsa-mir-320b-2, hsa-mir-320c-2, hsa-mir-320e, hsa-mir-326, hsa-mir-330, hsa-mir-335,
hsa-mir-339, hsa-mir-33a, hsa-mir-33b, hsa-mir-345, hsa-mir-3605, hsa-mir-361, hsa-mir-3614, hsa-mir-362, hsa-mir-3646, hsa-mir-3648-2, hsa-mir-3650, hsa-mir-3651, hsa-mir-3654, hsa-mir-3655, hsa-mir-3657, hsa-mir-3662, hsa-mir-3675, hsa-mir-3680-2, hsa-mir-3684, hsa-mir-3688-1, hsa-mir-371a, hsa-mir-372, hsa-mir-373, hsa-mir-378h, hsa-mir-378j,
hsa-mir-3912, hsa-mir-3913-1, hsa-mir-3913-2, hsa-mir-3929, hsa-mir-3936, hsa-mir-3942, hsa-mir-423, hsa-mir-4258, hsa-mir-4263, hsa-mir-4269, hsa-mir-4282, hsa-mir-4289, hsa-mir-4295, hsa-mir-4302, hsa-mir-4308, hsa-mir-4310, hsa-mir-4322, hsa-mir-4418, hsa-mir-4434, hsa-mir-4440, hsa-mir-4441, hsa-mir-4448, hsa-mir-4451, hsa-mir-4466, hsa-mir-4485,
hsa-mir-4503, hsa-mir-4504, hsa-mir-4511, hsa-mir-4512, hsa-mir-4517, hsa-mir-4519, hsa-mir-451a, hsa-mir-4522, hsa-mir-4523, hsa-mir-4534, hsa-mir-454, hsa-mir-4638, hsa-mir-4639, hsa-mir-4644, hsa-mir-4648, hsa-mir-4651, hsa-mir-4653, hsa-mir-4655, hsa-mir-4657, hsa-mir-4659a, hsa-mir-466, hsa-mir-4660, hsa-mir-4663, hsa-mir-4664, hsa-mir-4668,
hsa-mir-4669, hsa-mir-4676, hsa-mir-4677, hsa-mir-4678, hsa-mir-4684, hsa-mir-4688, hsa-mir-4693, hsa-mir-4695, hsa-mir-4706, hsa-mir-4708, hsa-mir-4710, hsa-mir-4716, hsa-mir-4720, hsa-mir-4721, hsa-mir-4723, hsa-mir-4736, hsa-mir-4745, hsa-mir-4749, hsa-mir-4750, hsa-mir-4755, hsa-mir-4756, hsa-mir-4761, hsa-mir-4768, hsa-mir-4771-1, hsa-mir-4771-2,
hsa-mir-4777, hsa-mir-4779, hsa-mir-4782, hsa-mir-4786, hsa-mir-4793, hsa-mir-4794, hsa-mir-4802, hsa-mir-4804, hsa-mir-486-1, hsa-mir-498, hsa-mir-499a, hsa-mir-5001, hsa-mir-5006, hsa-mir-5009, hsa-mir-500a, hsa-mir-500b, hsa-mir-501, hsa-mir-505, hsa-mir-5087, hsa-mir-5091, hsa-mir-5094, hsa-mir-5187, hsa-mir-5191, hsa-mir-521-1, hsa-mir-544b,
hsa-mir-548c, hsa-mir-548n, hsa-mir-548o-2, hsa-mir-548q, hsa-mir-548s, hsa-mir-548z, hsa-mir-550a-1, hsa-mir-550b-1, hsa-mir-551a, hsa-mir-554, hsa-mir-555, hsa-mir-558, hsa-mir-5585, hsa-mir-559, hsa-mir-5591, hsa-mir-561, hsa-mir-562, hsa-mir-568, hsa-mir-5690, hsa-mir-5692c-2, hsa-mir-5696, hsa-mir-5697, hsa-mir-5698, hsa-mir-5706, hsa-mir-576,
hsa-mir-577, hsa-mir-5787, hsa-mir-580, hsa-mir-581, hsa-mir-584, hsa-mir-585, hsa-mir-586, hsa-mir-590, hsa-mir-591, hsa-mir-606, hsa-mir-6070, hsa-mir-6074, hsa-mir-6077, hsa-mir-6081, hsa-mir-612, hsa-mir-6124, hsa-mir-6125, hsa-mir-6132, hsa-mir-615, hsa-mir-616, hsa-mir-619, hsa-mir-620, hsa-mir-621, hsa-mir-623, hsa-mir-625,
hsa-mir-628, hsa-mir-636, hsa-mir-639, hsa-mir-642b, hsa-mir-643, hsa-mir-648, hsa-mir-6499, hsa-mir-6512, hsa-mir-6513, hsa-mir-6514, hsa-mir-6516, hsa-mir-6529, hsa-mir-658, hsa-mir-659, hsa-mir-663a, hsa-mir-6721, hsa-mir-6728, hsa-mir-6735, hsa-mir-6739, hsa-mir-6740, hsa-mir-6741, hsa-mir-6743, hsa-mir-6745, hsa-mir-6748, hsa-mir-6759,
hsa-mir-6763, hsa-mir-6766, hsa-mir-6769b, hsa-mir-6772, hsa-mir-6773, hsa-mir-6774, hsa-mir-6775, hsa-mir-6777, hsa-mir-6779, hsa-mir-6784, hsa-mir-6785, hsa-mir-6789, hsa-mir-6794, hsa-mir-6795, hsa-mir-6796, hsa-mir-6797, hsa-mir-6799, hsa-mir-6801, hsa-mir-6802, hsa-mir-6803, hsa-mir-6804, hsa-mir-6806, hsa-mir-6809, hsa-mir-6811, hsa-mir-6812,
hsa-mir-6816, hsa-mir-6820, hsa-mir-6825, hsa-mir-6827, hsa-mir-6831, hsa-mir-6833, hsa-mir-6834, hsa-mir-6835, hsa-mir-6837, hsa-mir-6839, hsa-mir-6840, hsa-mir-6841, hsa-mir-6842, hsa-mir-6843, hsa-mir-6844, hsa-mir-6849, hsa-mir-6850, hsa-mir-6859-1, hsa-mir-6859-3, hsa-mir-6866, hsa-mir-6872, hsa-mir-6873, hsa-mir-6878, hsa-mir-6884, hsa-mir-6887,
hsa-mir-6889, hsa-mir-7107, hsa-mir-7109, hsa-mir-7111, hsa-mir-759, hsa-mir-760, hsa-mir-761, hsa-mir-762, hsa-mir-765, hsa-mir-7844, hsa-mir-7848, hsa-mir-7849, hsa-mir-7851, hsa-mir-7855, hsa-mir-7976, hsa-mir-7978, hsa-mir-8055, hsa-mir-8066, hsa-mir-8075, hsa-mir-8079, hsa-mir-8082, hsa-mir-8085, hsa-mir-8086, hsa-mir-9-1, hsa-mir-922,
hsa-mir-935, hsa-mir-95, hsa-mir-9851, hsa-mir-9898, hsa-mir-9986, hsa-mir-99b
